Organism: Mus musculus
Source: MSigDB 2026.2.Mm, Mammalian Phenotype Ontology

Members (5):
Cd47, Cdkn1a, Gadd45a, Thbs1, Trp53

Gene set: MP_DECREASED_SENSITIVITY_TO_SKIN_IRRADIATION
decreased incidence of aberrant or damaged cells due to irradiation induced genotoxic damage
Exact source: MP:0001204
